Organism: Homo sapiens
Source: Harmonizome dataset HMDB Metabolites of Enzymes
Set type: metabolite
Association: protein-metabolite associations by manual literature curation
Measurement: association by literature curation

Genes (34):
CES1 LIPC DGAT1 PNPLA3 P4HB APOA4 MOGAT1 LIPG LIPA CPT1A CETP PNLIPRP2 APOC3 CPT1B CD36 DGAT2 MTTP MOGAT3 MOGAT2 CPT2 APOE CEL LIPF PNLIP PNPLA4
MGLL LIPE LPL APOA5 SLC27A1 PLB1 APOB PNLIPRP1 APOA1

Gene list: TG(22:4(7Z,10Z,13Z,16Z)/22:2(13Z,16Z)/22:5(7Z,10Z,13Z,16Z,19Z))
Link: http://www.hmdb.ca/metabolites/HMDB54826
